# Highly expressed in Smooth muscle cell esophagus

Organism: Mus musculus
Source: miEAA, Cellular miRNAome Highly expressed mature

microRNAs (12):
- mmu-let-7c-5p
- mmu-let-7f-5p
- mmu-miR-100-5p
- mmu-miR-127-3p
- mmu-miR-143-3p
- mmu-miR-21a-5p
- mmu-miR-22-3p
- mmu-miR-222-3p
- mmu-miR-26a-5p
- mmu-miR-30a-5p
- mmu-miR-92a-3p
- mmu-miR-99b-5p
